# Incomplete partition of the cochlea

Organism: Homo sapiens
Source: Human Phenotype Ontology gene annotations

Incomplete formation of the cochlear partition. The scala vestibuli and scala tympani separated by the cochlear partition, except in the apical turn where the two scalae are in continuity via the helicotrema.

Genes with this phenotype in their diseases (1):
- COL4A6 (collagen type IV alpha 6 chain): hearing loss, X-linked 6 (OMIM:300914, 4/4)

Further genes annotated to more specific terms (5):
EYA1, HAAO, ORC1, PI4KB, SIX1

Identifier: HP:0011373
Parent terms: is a Cochlear malformation
Child terms with annotated genes: Incomplete partition of the cochlea type II (5)
